Organism: Homo sapiens
Source: Harmonizome dataset GO Biological Process Annotations 2023
Set type: biological process
Association: gene-biological process associations from curated gene annotations
Measurement: association by literature curation

Genes (126):
ITIH4 SPHK1 HAX1 UBD CHI3L1 SMPD1 MAPKAPK3 CALCOCO2 MX2 TRIM56 MME ADAM10 LGALS9 RELA SELE CXCR4 RELB IL1B SLC11A1 OSMR SHFL FLT3 NFKB2 TRIM21 JAK3
KLHL20 MCL1 SNCA POU4F2 ASAH2 SHMT2 XAF1 AFF3 IFITM1 IL23R CD274 NFAT5 CRNN LAMP3 IL1R1 EIF2AK2 IRAK3 IGBP1 TLE5 IFITM2 JAK2 YTHDC2 RHOA SRC KYNU
IRAK1 MX1 LIFR ISG15 FOXH1 APP DPYSL3 IRAK2 NUB1 BCL2L1 POU4F1 HCLS1 LEF1 AKAP6 IL6R CSF1R BCL2 RIPK1 CSF3 MAP4K3 TIMP1 MAP2K7 ANXA1 DDOST CDK9
FOXA2 SRF CH25H REL ADAR PRKCA TIMP3 TAF9 CASP8 PID1 KHSRP TRIM32 TIMP2 SETD2 IKBKE ADAM9 LDLRAP1 IFNAR2 MAPKAPK2 NFKB1 CCR7 CITED1 TMEM102 TRAF6 SLC22A5
PML CXCL16 CD74 CYP27B1 CD40 IL6ST SELL CASP3 COL3A1 STAT1 IFITM3 PLSCR1 MYD88 ALDH1A2 GCH1 ADIPOQ SP100 IFNLR1 BST2 NLRP12 CIITA HDAC4 TNFRSF11A MEFV TIMP4
SELP

Set: response to cytokine
Any process that results in a change in state or activity of a cell or an organism (in terms of movement, secretion, enzyme production, gene expression, etc.) as a result of a cytokine stimulus. (Gene Ontology, GO_0034097)
Link: http://amigo.geneontology.org/amigo/term/GO_0034097
